microRNA set: cellular response to bleomycin
Species: Homo sapiens
Database: miEAA, miRPathDB GO Biological process mature

microRNAs (6):
hsa-miR-3664-3p, hsa-miR-2682-3p, hsa-miR-6781-3p, hsa-miR-615-3p, hsa-miR-510-5p, hsa-miR-324-5p
